Organism: Gallus gallus
Source: miEAA, miRBase Family precursor

microRNAs (3):
gga-mir-34c gga-mir-34a gga-mir-34b

microRNA set: mir-34
